Organism: Homo sapiens
Source: Enrichr library PFOCR Pathways 2023
Set type: genes read from a pathway figure of a published paper
Resource: https://pfocr.wikipathways.org/

Genes (19):
- BUB3 (BUB3 mitotic checkpoint protein)
- CDC20 (cell division cycle 20)
- CDCA5 (cell division cycle associated 5)
- CDK2 (cyclin dependent kinase 2)
- CDK7 (cyclin dependent kinase 7)
- E2F2 (E2F transcription factor 2)
- GADD45G (growth arrest and DNA damage inducible gamma)
- MCM2 (minichromosome maintenance complex component 2)
- MCM3 (minichromosome maintenance complex component 3)
- MCM6 (minichromosome maintenance complex component 6)
- MCM7 (minichromosome maintenance complex component 7)
- MYC (MYC proto-oncogene, bHLH transcription factor)
- OPN4 (opsin 4)
- ORC2 (origin recognition complex subunit 2)
- ORC6 (origin recognition complex subunit 6)
- PCNA (proliferating cell nuclear antigen)
- PKMYT1 (protein kinase, membrane associated tyrosine/threonine 1)
- TGFB2 (transforming growth factor beta 2)
- TTK (TTK protein kinase)

Gene list: PMC4963952 F6
Study: PMC4963952
